Organism: Rattus norvegicus
Source: miEAA, GO Annotations indirect mature

microRNAs (5):
- rno-miR-181a-5p
- rno-miR-290
- rno-miR-292-5p
- rno-miR-34a-5p
- rno-miR-93-5p

microRNA set: glutathione peroxidase activity (GO:0004602)
